Organism: Rattus norvegicus
Source: Gene Ontology annotations
Aspect: molecular function
Evidence codes: IEA electronic annotation

Genes annotated directly (3):
- Slc5a10 (solute carrier family 5 member 10): enables, IEA
- Slc5a4b (solute carrier family 5 (neutral amino acid transporters, system A), member 4b): enables, IEA
- Slc5a9 (solute carrier family 5 member 9): enables, IEA

Further genes annotated to more specific terms (12):
Naglt1 Slc23a1 Slc23a2 Slc45a1 Slc45a2 Slc45a3 Slc45a4 Slc5a1 Slc5a11 Slc5a2 Slc5a3 Slc5a4

GO term: carbohydrate:monoatomic cation symporter activity
Enables the transfer of a solute or solutes from one side of a membrane to the other according to the reaction: sugar(out) + cation(out) = sugar(in) + cation(in).
Identifier: GO:0005402
Synonyms: cation/sugar symporter activity; cation:sugar symporter activity
Parent terms: is a carbohydrate transmembrane transporter activity; is a solute:monoatomic cation symporter activity
Child terms with annotated genes: carbohydrate:proton symporter activity (4); D-glucose:sodium symporter activity (7); L-ascorbate:sodium symporter activity (2); sucrose:monoatomic cation symporter activity (4); galactose:sodium symporter activity (1); mannose:sodium symporter activity (1); fructose:sodium symporter activity (1)
